morbid obesity
Mus musculus, Alliance of Genome Resources disease annotations

The condition of weighing two, three, or more times the ideal weight, so called because it is associated with many serious and life-threatening disorders. In the BODY MASS INDEX, morbid obesity is defined as having a BMI greater than 40.0 kg/m2.

Identifier: DOID:11981
Synonyms: morbid obesities; severe obesities; severe obesity
Parent terms: is a obesity
Child terms with annotated genes: congenital leptin deficiency (1)
Evidence codes: IEA electronic annotation

Associated genes (26):
- Hif1a (hypoxia inducible factor 1, alpha subunit): marker via orthology, IEA based on HIF1A (Hsa)
- Ppara (peroxisome proliferator activated receptor alpha): marker via orthology, IEA based on PPARA (Hsa)
- Cyp2e1 (cytochrome P450, family 2, subfamily e, polypeptide 1): marker via orthology, IEA based on CYP2E1 (Hsa)
- Apln (apelin): marker via orthology, IEA based on APLN (Hsa)
- Mchr1 (melanin-concentrating hormone receptor 1): implicated via orthology, IEA based on MCHR1 (Hsa)
- Il1rn (interleukin 1 receptor antagonist): marker via orthology, IEA based on IL1RN (Hsa)
- Vldlr (very low density lipoprotein receptor): marker via orthology, IEA based on VLDLR (Hsa)
- Bbs4 (Bardet-Biedl syndrome 4): implicated via orthology, IEA based on BBS4 (Hsa)
- Ager (advanced glycosylation end product-specific receptor): implicated via orthology, IEA based on AGER (Hsa)
- Apob (apolipoprotein B): marker via orthology, IEA based on APOB (Hsa)
- Acss2 (acyl-CoA synthetase short-chain family member 2): marker via orthology, IEA based on ACSS2 (Hsa)
- Cpe (carboxypeptidase E): marker via orthology, IEA based on CPE (Hsa)
- Ntrk2 (neurotrophic tyrosine kinase, receptor, type 2): implicated via orthology, IEA based on NTRK2 (Hsa)
- Aqp7 (aquaporin 7): marker via orthology, IEA based on AQP7 (Hsa)
- Hmgcr (3-hydroxy-3-methylglutaryl-Coenzyme A reductase): marker via orthology, IEA based on HMGCR (Hsa)
- Ghrl (ghrelin): implicated via orthology, IEA based on GHRL (Hsa)
- Cck (cholecystokinin): marker via orthology, IEA based on CCK (Hsa)
- Scarb1 (scavenger receptor class B, member 1): marker via orthology, IEA based on SCARB1 (Hsa)
- Npy2r (neuropeptide Y receptor Y2): implicated via orthology, IEA based on NPY2R (Hsa)
- Nppb (natriuretic peptide type B): marker via orthology, IEA based on NPPB (Hsa)
- Cep19 (centrosomal protein 19): implicated via orthology, IEA based on CEP19 (Hsa)
- Mc4r (melanocortin 4 receptor): implicated via orthology, IEA based on MC4R (Hsa)
- Ppargc1a (peroxisome proliferative activated receptor, gamma, coactivator 1 alpha): marker via orthology, IEA based on PPARGC1A (Hsa)
- Ctnnbl1 (catenin, beta like 1): implicated via orthology, IEA based on CTNNBL1 (Hsa)
- Lpin1 (lipin 1): marker via orthology, IEA based on LPIN1 (Hsa)
- Cyp7a1 (cytochrome P450, family 7, subfamily a, polypeptide 1): marker via orthology, IEA based on CYP7A1 (Hsa)

Further genes annotated to more specific terms (1):
Lep
